GO term: phenylalanine-tRNA ligase complex
Species: Drosophila melanogaster
Database: Gene Ontology annotations
Description: An enzyme complex that catalyzes the ligation of phenylalanine to tRNA(Phe), forming L-phenylalanyl-tRNA(Phe).
Identifier: GO:0009328
Parent terms: is a catalytic complex; part of cytoplasm
Aspect: cellular component
Evidence codes: IBA biological aspect of ancestor

Genes annotated directly (2):
- alpha-PheRS (Phenylalanyl-tRNA synthetase, alpha-subunit): part of, IBA
- beta-PheRS (Phenylalanyl-tRNA synthetase, beta-subunit): part of, IBA
